ZNF875 (zinc finger protein 875)
Homo sapiens, ChEA3, GTEx co-expression library

Content: the 300 genes whose expression follows the factor's most closely across GTEx samples

Co-expressed genes (300):
ZNF76, RHOT2, LUC7L, SH2B1, POGZ, AKAP8L, ZNF135, RIC3, RING1, PABPN1, SNRNP70, SPG7, ZNF606, SRSF5, PAN2, MZF1, TUBGCP6, TSC2, DDX56, LENG8, ZNF793, CIRBP, ZNF767P, ZNF211, ZNF133,
ZNF226, PRKRIP1, THOC1, CCNL2, DDX17, CDRT4, RBM6, PILRB, ZNF692, PNISR, ATG4B, ZNF83, CCDC57, ZNF638, KAT2A, DPH7, ZNF418, RBM5, PARP6, WDR6, DMAP1, ZNF334, CDK5RAP3, AFG3L1P, NSUN5P1,
IFT140, MTA1, TSC1, WDR73, NAA40, WDR59, DMTF1, MAN2C1, GOLGA8A, IFT172, ZMIZ2, GIGYF1, ZNF577, ANKS3, ZNF780B, HSF4, ZNF177, MRPS25, APBB3, COG7, AHSA2P, SAFB2, AGAP6, ATN1, ZNF528,
SLC25A27, PRPF3, TDRP, ZNF140, EME2, ZNF251, INTS11, ZNF789, L3MBTL1, MATCAP1, CRAMP1, PNN, WDR33, CEP95, TMEM259, HDAC6, USP20, CLK2, MRNIP, ANAPC2, DPP7, PPP1R13B, PHC1, ZNF248, EOLA1-DT,
MSANTD2, EPM2AIP1, PLA2G6, WDR27, RBM39, NAT9, SMPD4, NUMA1, PCED1A, EOLA2-DT, INPP5E, STK36, NEURL4, AKT2, TMEM147-AS1, NINL, CABIN1, METTL3, WBP1, MELTF-AS1, SUPT7L, COQ4, OSGEP, PTOV1, UNK,
ILF3, INTS3, MC1R, COPS7B, CDK10, CELF6, TBCD, CPSF7, VAMP7, PIDD1, SF1, TIA1, E4F1, SETD4, KHDC4, NKTR, ZSWIM8, ING5, NME3, GTF3C5, CCDC191, STX16, PSMA3-AS1, LINC01089, CCDC24,
LUC7L3, CBFA2T2, EFHC1, ZNF814, TPCN1, LRRC37A3, DXO, ZNF862, BRAT1, ACIN1, ERCC3, BRD2, SYNE4, RXRB, MTERF4, CDAN1, UCKL1, PAK2, ARMCX4, AAAS, PIGQ, NISCH, PLEKHG4B, DDX39B, CHKB,
ZNF544, OBSL1, FZR1, MTERF2, TTC14, CENPT, GOLGA8B, GFOD3P, SRSF6, TP53BP1, THUMPD3-AS1, RBM10, VPS28, PI4KB, PPP1R37, UBN2, RGL2, HNRNPA3, TAF1C, YJU2B, HEMK1, PCGF3, FAAH, PRPF40B, POLI,
PHF1, CFAP298, SIN3B, AMT, ZNF518A, PTPN23, ZRANB2, DTX3, RABL2B, MIB2, NTN5, ZNF551, CAPN10, RSRP1, ZNF540, RTEL1, NEIL1, GRM6, SZT2, SPPL2B, CLASRP, ZNF493, EDC4, ZNF10, CCDC66,
SEC31B, MALAT1, PLCG1, BRF1, NPDC1, C20orf96, ZMAT1, ZNF599, LINC00174, TMEM8B, STAG3L5P, PICK1, HPS4, GGA2, HAUS2, RAD51-AS1, SRRM2, PPP1R3E, LINC00665, TRIM52, FCSK, HNRNPH1, DRC4, ZNF512B, POLR1HASP,
RNF139-DT, TRMT2A, ZNF607, PAXBP1, C10orf95-AS1, CXXC1, ZNF419, MBD6, ANKZF1, KMT5B, ZSCAN18, ZNF439, FBRSL1, ZNF160, BECN1, MKRN7P, ENOSF1, TTLL3, MAMDC4, WDR90, ZNF75A, DDX5, HINFP, RBM19, SH3BP5-AS1,
HNRNPA2B1, CNIH4, ZBTB46, NPIPB5, C2orf92, ZNF559, UPF3A, LMBR1L, MOV10, HAUS5, ZNF605, ENTPD6, TSPYL2, CLBA1, KLF3-AS1, ZNF506, EXD3, SRSF1, CFAP91, EXOC7, SALL4, ARFGAP1, LEMD2, DPY19L2, CCDC154
